Organism: Homo sapiens
Source: DGIdb

Targets (14):
- SMAD3 (SMAD family member 3): DTC
- ADRB2 (adrenoceptor beta 2): DTC
- EHMT2 (euchromatic histone lysine methyltransferase 2): DTC
- KDM4E (lysine demethylase 4E): DTC
- VDR (vitamin D receptor): DTC
- POLI (DNA polymerase iota): DTC
- ATXN2 (ataxin 2): DTC
- KDM4A (lysine demethylase 4A): DTC
- ALDH1A1 (aldehyde dehydrogenase 1 family member A1): DTC
- BAZ2B (bromodomain adjacent to zinc finger domain 2B): DTC
- HPGD (15-hydroxyprostaglandin dehydrogenase): DTC
- MAPT (microtubule associated protein tau): DTC
- THRB (thyroid hormone receptor beta): DTC
- GMNN (geminin DNA replication inhibitor): DTC

Compound: 4-({[2-(BENZYLOXY)PHENYL]METHYL}AMINO)PHENOL
